Gene set: mitochondrial pyruvate dehydrogenase complex
Species: Homo sapiens
Database: Harmonizome dataset COMPARTMENTS Text-mining Protein Localization Evidence Scores
Description: Complex that carries out the oxidative decarboxylation of pyruvate to form acetyl-CoA in eukaryotes; includes subunits possessing three catalytic activities: pyruvate dehydrogenase (E1), dihydrolipoamide S-acetyltransferase (E2), and dihydrolipoamide dehydrogenase (E3). The This Eukaryotic form usually contains more subunits than its bacterial counterpart; for example, one known complex contains 30 E1 dimers, 60 E2 monomers, and 6 E3 dimers as well as a few copies of pyruvate dehydrogenase kinase and pyruvate dehydrogenase phosphatase. (Gene Ontology, GO_0005967)
Set type: cellular component
Association: protein-cellular component associations from automated text-mining of biomedical literature
Measurement: association by text-mining

Genes (20):
DLD PDHA1 PDHX PDC CCN1 RIPK4 GADD45A CD1D CD99 NBL1 SIRT3 TYRO3 VCP SP100 MGAM P4HB IRS1 STAT1 INS CALR
